ATPase activator activity (GO:0001671)
Homo sapiens, miEAA, GO Annotations indirect mature

microRNAs (655):
hsa-miR-744-3p, hsa-miR-593-3p, hsa-miR-1245b-5p, hsa-miR-1277-5p, hsa-miR-3664-5p, hsa-miR-200c-3p, hsa-miR-4779, hsa-miR-548u, hsa-miR-1234-3p, hsa-miR-1-3p, hsa-miR-200b-3p, hsa-miR-4648, hsa-miR-149-3p, hsa-miR-6837-3p, hsa-miR-4436b-3p, hsa-miR-585-3p, hsa-miR-548at-3p, hsa-miR-5688, hsa-miR-4782-3p, hsa-miR-4709-3p, hsa-miR-219b-3p, hsa-miR-488-5p, hsa-miR-3185, hsa-miR-20b-3p, hsa-miR-6506-5p,
hsa-miR-7111-3p, hsa-miR-4746-3p, hsa-miR-125a-5p, hsa-miR-222-3p, hsa-miR-940, hsa-miR-6727-3p, hsa-miR-122-5p, hsa-miR-4254, hsa-miR-6780b-3p, hsa-miR-941, hsa-miR-4707-3p, hsa-miR-3689d, hsa-miR-580-3p, hsa-miR-3145-3p, hsa-miR-4324, hsa-miR-192-3p, hsa-miR-301b-5p, hsa-miR-6847-5p, hsa-miR-875-3p, hsa-miR-6778-3p, hsa-miR-3689a-3p, hsa-miR-5581-3p, hsa-miR-3941, hsa-miR-1197, hsa-miR-6833-5p,
hsa-miR-7161-5p, hsa-miR-7853-5p, hsa-miR-6778-5p, hsa-miR-3934-5p, hsa-miR-3152-3p, hsa-miR-450a-1-3p, hsa-miR-129-5p, hsa-miR-6783-3p, hsa-miR-215-5p, hsa-miR-4666a-5p, hsa-miR-155-3p, hsa-miR-5186, hsa-miR-6890-5p, hsa-miR-4750-3p, hsa-miR-105-5p, hsa-miR-495-3p, hsa-miR-326, hsa-miR-513c-5p, hsa-miR-196a-5p, hsa-miR-4282, hsa-miR-6759-5p, hsa-miR-4668-5p, hsa-miR-5696, hsa-miR-4999-3p, hsa-let-7c-3p,
hsa-miR-4312, hsa-miR-6073, hsa-miR-6751-3p, hsa-miR-6731-5p, hsa-miR-1295b-3p, hsa-miR-4748, hsa-miR-3165, hsa-miR-378j, hsa-miR-4266, hsa-miR-1199-5p, hsa-miR-4652-3p, hsa-miR-6501-5p, hsa-miR-548t-3p, hsa-miR-5697, hsa-miR-450b-5p, hsa-miR-610, hsa-miR-603, hsa-miR-122b-5p, hsa-miR-1915-5p, hsa-miR-590-3p, hsa-miR-4533, hsa-miR-548ay-3p, hsa-miR-106a-3p, hsa-miR-7847-3p, hsa-miR-8053,
hsa-miR-519b-3p, hsa-miR-7158-3p, hsa-miR-4698, hsa-miR-100-5p, hsa-miR-627-3p, hsa-miR-4524a-3p, hsa-miR-3651, hsa-miR-510-3p, hsa-miR-6125, hsa-miR-3170, hsa-miR-3065-3p, hsa-miR-5571-5p, hsa-miR-365b-5p, hsa-miR-1225-3p, hsa-miR-4654, hsa-miR-218-5p, hsa-miR-4747-3p, hsa-miR-670-3p, hsa-miR-6849-3p, hsa-miR-1289, hsa-miR-7107-5p, hsa-miR-3121-3p, hsa-miR-15b-3p, hsa-miR-1228-3p, hsa-miR-31-3p,
hsa-miR-6757-3p, hsa-miR-6785-5p, hsa-let-7i-3p, hsa-miR-6732-3p, hsa-miR-3680-3p, hsa-miR-24-3p, hsa-miR-1207-3p, hsa-miR-6872-3p, hsa-miR-4536-5p, hsa-miR-656-3p, hsa-miR-1255a, hsa-miR-877-3p, hsa-miR-3972, hsa-miR-30a-5p, hsa-miR-4307, hsa-miR-3074-5p, hsa-miR-4468, hsa-miR-410-3p, hsa-miR-4478, hsa-miR-340-3p, hsa-miR-4716-3p, hsa-miR-3976, hsa-miR-6512-3p, hsa-miR-128-3p, hsa-miR-582-5p,
hsa-miR-3130-3p, hsa-miR-205-5p, hsa-miR-4662b, hsa-miR-7854-3p, hsa-miR-323a-5p, hsa-miR-106b-5p, hsa-miR-6766-3p, hsa-miR-4520-2-3p, hsa-miR-30b-3p, hsa-miR-93-5p, hsa-miR-4255, hsa-miR-5695, hsa-miR-199a-3p, hsa-miR-3973, hsa-let-7g-3p, hsa-miR-10b-5p, hsa-miR-302b-3p, hsa-miR-122b-3p, hsa-miR-4649-3p, hsa-miR-4423-5p, hsa-miR-7703, hsa-miR-6504-3p, hsa-miR-374b-5p, hsa-miR-3115, hsa-miR-4421,
hsa-miR-629-3p, hsa-miR-374a-5p, hsa-miR-98-3p, hsa-miR-1247-3p, hsa-miR-4253, hsa-miR-103a-3p, hsa-miR-1255b-5p, hsa-miR-515-5p, hsa-miR-15a-5p, hsa-miR-519d-3p, hsa-miR-7977, hsa-miR-149-5p, hsa-miR-4644, hsa-miR-4802-3p, hsa-miR-99b-5p, hsa-miR-124-5p, hsa-miR-3674, hsa-miR-6848-3p, hsa-miR-186-3p, hsa-miR-6843-3p, hsa-miR-6717-5p, hsa-miR-4756-3p, hsa-miR-675-5p, hsa-miR-3187-5p, hsa-miR-138-2-3p,
hsa-miR-3135b, hsa-miR-1268a, hsa-let-7b-3p, hsa-miR-4317, hsa-miR-373-3p, hsa-miR-3665, hsa-miR-6758-3p, hsa-miR-3915, hsa-miR-6893-5p, hsa-miR-625-5p, hsa-miR-3137, hsa-miR-4647, hsa-miR-508-5p, hsa-miR-144-3p, hsa-miR-340-5p, hsa-miR-4757-5p, hsa-miR-548ae-3p, hsa-miR-375-3p, hsa-miR-6720-5p, hsa-miR-5589-3p, hsa-miR-212-5p, hsa-miR-552-3p, hsa-miR-4453, hsa-miR-302c-3p, hsa-miR-3617-5p,
hsa-miR-4426, hsa-miR-548aq-3p, hsa-miR-4742-3p, hsa-miR-6880-5p, hsa-miR-4786-5p, hsa-miR-8071, hsa-miR-4694-5p, hsa-miR-4524a-5p, hsa-miR-6855-5p, hsa-miR-424-5p, hsa-miR-224-3p, hsa-miR-4296, hsa-miR-5589-5p, hsa-miR-6839-5p, hsa-miR-21-3p, hsa-miR-8087, hsa-miR-1306-5p, hsa-miR-4743-3p, hsa-miR-133a-5p, hsa-miR-6862-5p, hsa-miR-6818-5p, hsa-miR-4284, hsa-miR-6499-3p, hsa-miR-5196-5p, hsa-miR-4724-5p,
hsa-miR-141-5p, hsa-miR-657, hsa-miR-4780, hsa-miR-3682-5p, hsa-miR-4294, hsa-miR-4635, hsa-miR-4538, hsa-miR-4714-5p, hsa-miR-100-3p, hsa-miR-4650-3p, hsa-miR-6516-5p, hsa-miR-550a-5p, hsa-miR-887-5p, hsa-miR-548ap-3p, hsa-miR-6887-5p, hsa-miR-6859-5p, hsa-miR-199b-3p, hsa-miR-135b-3p, hsa-miR-877-5p, hsa-miR-539-5p, hsa-miR-6516-3p, hsa-miR-6844, hsa-miR-4466, hsa-miR-155-5p, hsa-miR-514a-5p,
hsa-miR-4716-5p, hsa-miR-431-5p, hsa-miR-3529-5p, hsa-miR-3663-5p, hsa-miR-615-3p, hsa-miR-760, hsa-miR-6814-5p, hsa-miR-6799-5p, hsa-miR-4722-5p, hsa-miR-548am-3p, hsa-miR-2467-3p, hsa-miR-30c-1-3p, hsa-miR-4309, hsa-miR-1233-3p, hsa-miR-4514, hsa-miR-4684-5p, hsa-miR-23c, hsa-miR-5683, hsa-miR-192-5p, hsa-miR-4731-5p, hsa-miR-203b-3p, hsa-miR-6072, hsa-miR-6851-5p, hsa-miR-548j-3p, hsa-miR-214-3p,
hsa-miR-4692, hsa-miR-548aa, hsa-miR-5703, hsa-miR-6788-3p, hsa-miR-3171, hsa-miR-6828-5p, hsa-miR-5006-3p, hsa-miR-329-5p, hsa-miR-195-5p, hsa-miR-671-5p, hsa-miR-4280, hsa-miR-4755-5p, hsa-miR-4670-3p, hsa-miR-5195-5p, hsa-miR-619-5p, hsa-miR-411-3p, hsa-miR-935, hsa-miR-33a-3p, hsa-miR-2053, hsa-let-7a-3p, hsa-miR-26b-5p, hsa-miR-370-5p, hsa-miR-498-5p, hsa-miR-939-3p, hsa-miR-1976,
hsa-miR-365a-5p, hsa-let-7b-5p, hsa-miR-1200, hsa-miR-6878-5p, hsa-miR-3675-3p, hsa-miR-3174, hsa-miR-3650, hsa-miR-5699-3p, hsa-miR-503-5p, hsa-miR-1206, hsa-miR-3714, hsa-miR-8485, hsa-miR-7106-5p, hsa-miR-6744-3p, hsa-miR-3929, hsa-miR-3928-3p, hsa-miR-29a-5p, hsa-miR-27b-5p, hsa-miR-522-3p, hsa-miR-520a-3p, hsa-miR-30c-2-3p, hsa-miR-6069, hsa-miR-335-5p, hsa-miR-6878-3p, hsa-miR-5192,
hsa-miR-379-5p, hsa-miR-519a-3p, hsa-miR-4761-5p, hsa-miR-548h-3p, hsa-miR-619-3p, hsa-miR-548ah-5p, hsa-miR-6807-5p, hsa-miR-3689b-3p, hsa-miR-5089-5p, hsa-miR-548bb-3p, hsa-miR-6832-5p, hsa-miR-1283, hsa-miR-3122, hsa-miR-665, hsa-miR-519e-5p, hsa-miR-6795-5p, hsa-miR-890, hsa-miR-138-5p, hsa-miR-6887-3p, hsa-miR-1265, hsa-miR-5087, hsa-miR-4739, hsa-miR-3198, hsa-miR-6511a-5p, hsa-miR-1910-3p,
hsa-miR-4657, hsa-miR-6796-5p, hsa-miR-499b-5p, hsa-miR-3652, hsa-miR-6794-5p, hsa-miR-6131, hsa-miR-520e-3p, hsa-miR-6831-3p, hsa-miR-1322, hsa-miR-219a-5p, hsa-miR-548n, hsa-miR-7515, hsa-miR-7156-3p, hsa-miR-1281, hsa-miR-3529-3p, hsa-miR-4775, hsa-miR-6769b-3p, hsa-miR-31-5p, hsa-miR-3611, hsa-miR-221-5p, hsa-miR-497-5p, hsa-miR-6513-5p, hsa-miR-1271-3p, hsa-miR-130a-5p, hsa-miR-6744-5p,
hsa-miR-3162-5p, hsa-miR-8073, hsa-miR-5585-5p, hsa-miR-302e, hsa-miR-1321, hsa-miR-7978, hsa-miR-183-3p, hsa-miR-1284, hsa-miR-512-3p, hsa-miR-7-2-3p, hsa-miR-4797-5p, hsa-miR-548ac, hsa-miR-4999-5p, hsa-miR-4256, hsa-miR-338-3p, hsa-miR-203a-3p, hsa-miR-23b-3p, hsa-miR-19b-3p, hsa-miR-6134, hsa-miR-520d-3p, hsa-miR-4669, hsa-miR-1272, hsa-miR-1233-5p, hsa-miR-300, hsa-miR-124-3p,
hsa-miR-148a-3p, hsa-miR-6760-5p, hsa-miR-34a-5p, hsa-miR-6826-5p, hsa-miR-3913-5p, hsa-miR-4793-3p, hsa-miR-3689c, hsa-miR-556-3p, hsa-miR-302d-3p, hsa-miR-4632-5p, hsa-miR-519c-3p, hsa-miR-193b-5p, hsa-miR-379-3p, hsa-miR-4286, hsa-miR-4722-3p, hsa-miR-92a-3p, hsa-miR-507, hsa-miR-548x-3p, hsa-miR-6885-3p, hsa-miR-7-1-3p, hsa-miR-550a-3-5p, hsa-miR-520h, hsa-miR-557, hsa-miR-944, hsa-miR-4322,
hsa-miR-548z, hsa-miR-6818-3p, hsa-miR-6735-5p, hsa-miR-107, hsa-miR-6860, hsa-miR-3657, hsa-miR-6867-5p, hsa-miR-181a-5p, hsa-miR-4531, hsa-miR-4738-3p, hsa-miR-520g-3p, hsa-miR-3121-5p, hsa-miR-4257, hsa-miR-4785, hsa-miR-562, hsa-miR-339-5p, hsa-miR-641, hsa-miR-646, hsa-miR-4641, hsa-miR-10a-5p, hsa-miR-506-5p, hsa-miR-4729, hsa-miR-4723-3p, hsa-miR-302f, hsa-miR-1238-3p,
hsa-miR-106a-5p, hsa-miR-4306, hsa-miR-6732-5p, hsa-miR-4278, hsa-miR-3908, hsa-miR-3609, hsa-miR-186-5p, hsa-miR-7845-5p, hsa-miR-6809-3p, hsa-miR-526b-3p, hsa-miR-4289, hsa-miR-6128, hsa-miR-544b, hsa-miR-6827-3p, hsa-miR-642a-5p, hsa-miR-6771-3p, hsa-miR-5584-5p, hsa-miR-193b-3p, hsa-miR-4265, hsa-miR-3926, hsa-miR-520b-3p, hsa-miR-365a-3p, hsa-miR-4695-5p, hsa-miR-1287-5p, hsa-miR-4768-3p,
hsa-miR-4520-3p, hsa-miR-7-5p, hsa-miR-4464, hsa-miR-5690, hsa-miR-514b-5p, hsa-miR-6747-3p, hsa-miR-4320, hsa-miR-3142, hsa-miR-577, hsa-miR-301a-3p, hsa-miR-429, hsa-miR-4430, hsa-miR-1273h-5p, hsa-miR-142-3p, hsa-miR-204-5p, hsa-miR-3161, hsa-miR-4451, hsa-miR-766-3p, hsa-miR-648, hsa-miR-4436a, hsa-miR-605-3p, hsa-miR-411-5p, hsa-miR-8052, hsa-miR-150-5p, hsa-miR-185-5p,
hsa-miR-1343-3p, hsa-miR-196a-3p, hsa-miR-548e-5p, hsa-miR-3183, hsa-miR-4694-3p, hsa-miR-4279, hsa-miR-8068, hsa-miR-645, hsa-miR-548d-3p, hsa-miR-599, hsa-miR-1299, hsa-miR-4302, hsa-miR-4668-3p, hsa-miR-6788-5p, hsa-miR-6780a-5p, hsa-miR-101-3p, hsa-miR-519d-5p, hsa-miR-145-3p, hsa-miR-8063, hsa-miR-4446-5p, hsa-miR-6891-3p, hsa-miR-3202, hsa-miR-7157-5p, hsa-miR-644a, hsa-miR-23a-3p,
hsa-miR-5006-5p, hsa-miR-6808-5p, hsa-miR-548ah-3p, hsa-miR-6507-5p, hsa-miR-4764-5p, hsa-miR-365b-3p, hsa-miR-4434, hsa-miR-3686, hsa-miR-4667-3p, hsa-miR-4666a-3p, hsa-miR-924, hsa-miR-3199, hsa-miR-1908-5p, hsa-miR-372-3p, hsa-miR-16-5p, hsa-miR-1910-5p, hsa-miR-561-5p, hsa-miR-5586-3p, hsa-miR-15b-5p, hsa-miR-513b-3p, hsa-miR-6879-5p, hsa-miR-21-5p, hsa-miR-6833-3p, hsa-miR-922, hsa-miR-4728-5p,
hsa-miR-301a-5p, hsa-miR-383-3p, hsa-miR-623, hsa-miR-4438, hsa-miR-6505-3p, hsa-miR-661, hsa-miR-4680-5p, hsa-miR-4491, hsa-miR-6805-5p, hsa-miR-548s, hsa-miR-4524b-5p, hsa-miR-942-3p, hsa-miR-4781-3p, hsa-miR-4756-5p, hsa-miR-455-3p, hsa-let-7f-1-3p, hsa-miR-3622b-5p, hsa-miR-8085, hsa-miR-381-3p, hsa-miR-4653-3p, hsa-miR-612, hsa-miR-6514-5p, hsa-miR-548as-3p, hsa-miR-1827, hsa-miR-3614-3p,
hsa-miR-7151-3p, hsa-miR-6779-5p, hsa-miR-3140-3p, hsa-miR-6895-3p, hsa-miR-17-5p, hsa-miR-20a-5p, hsa-miR-586, hsa-miR-663a, hsa-miR-3605-5p, hsa-miR-1285-3p, hsa-miR-3916, hsa-miR-4747-5p, hsa-miR-3125, hsa-miR-6079, hsa-miR-362-3p, hsa-miR-432-5p, hsa-miR-3945, hsa-miR-211-5p, hsa-miR-6840-3p, hsa-miR-6883-5p, hsa-miR-5689, hsa-miR-6794-3p, hsa-miR-5189-5p, hsa-miR-574-5p, hsa-miR-4752,
hsa-miR-1202, hsa-miR-4516, hsa-miR-329-3p, hsa-miR-148b-3p, hsa-miR-4768-5p, hsa-miR-490-3p, hsa-miR-520c-3p, hsa-miR-7843-5p, hsa-miR-3190-3p, hsa-miR-6838-5p, hsa-miR-6813-3p, hsa-miR-302a-3p, hsa-miR-4769-5p, hsa-miR-3177-5p, hsa-miR-1268b, hsa-miR-548aj-3p, hsa-miR-4688, hsa-miR-493-3p, hsa-miR-484, hsa-miR-921, hsa-miR-20b-5p, hsa-miR-548au-3p, hsa-miR-3690, hsa-miR-5000-3p, hsa-miR-3910,
hsa-miR-4310, hsa-miR-7152-5p, hsa-miR-3149, hsa-miR-6787-5p, hsa-miR-5580-3p
